# inositol biosynthetic process (GO:0006021)

Organism: Drosophila melanogaster
Source: FlyEnrichr library GO Biological Process GeneRIF
Set type: genes linked to the term through PubMed papers that mention both

Genes (12):
Itpr crb mthl10 l(2)gl Gbp1 192347 Ire1 Orai Stim Xbp1 aPKC MCU
